positive regulation of protein localization to chromatin
Bos taurus, Gene Ontology annotations

Any process that activates or increases the frequency, rate or extent of protein localization to chromatin.

Identifier: GO:0120187
Synonyms: positive regulation of protein localisation to chromatin
Parent terms: is a positive regulation of protein localization; is a regulation of protein localization to chromatin
Regulates: positively regulates protein localization to chromatin
Aspect: biological process
Evidence codes: IEA electronic annotation; ISS sequence or structural similarity

Genes annotated directly (2):
- CDK9 (cyclin dependent kinase 9): involved in, IEA; ISS
- VRK1 (VRK serine/threonine kinase 1): involved in, ISS
